demyelination
Mus musculus, Mouse Genome Informatics, Mammalian Phenotype annotations of single-gene genotypes

abnormal degeneration or destruction of the myelin sheath that results in the partial absence or patchy, incomplete area of a myelin sheath over all or part of an axon or fiber tract

Identifier: MP:0000921
Synonyms: myelin degeneration; myelin destruction
Parent terms: is a abnormal myelination

Genes whose perturbation gives this phenotype (82):
- Dst (dystonin): Dst<dt-37J>/Dst<dt-37J>; Dst<dt-27J>/Dst<dt-27J> PMID:12859670; Dst<dt>/Dst<dt> PMID:7217981; 1 more
- Scn8a (sodium channel, voltage-gated, type VIII, alpha): Scn8a<med>/Scn8a<med> PMID:6127695
- Stmn1 (stathmin 1): Stmn1<tm1Wed>/Stmn1<tm1Wed> PMID:11839567
- Adam22 (a disintegrin and metallopeptidase domain 22): Adam22<tm1Sag>/Adam22<tm1Sag> PMID:20220021
- Scarb2 (scavenger receptor class B, member 2): Scarb2<tm1Psa>/Scarb2<tm1Psa> PMID:12620969
- Slc12a6 (solute carrier family 12, member 6): Slc12a6<tm1Dlp>/Slc12a6<tm1Dlp> PMID:12368912; Slc12a6<tm1.1Garo>/Slc12a6<tm1.1Garo> PMID:22423107; Slc12a6<em1Dlp>/Slc12a6<em1Dlp> PMID:27485015
- Aire (autoimmune regulator): Aire<tm1Mand>/Aire<+> PMID:22490868
- Tubb4a (tubulin, beta 4A class IVA): Tubb4a<em1Avan>/Tubb4a<em1Avan> PMID:32463361; Tubb4a<em1Avan>/Tubb4a<+> PMID:32463361
- Arsa (arylsulfatase A): Arsa<tm1Gie>/Arsa<tm1Gie> PMID:9728336
- Plp1 (proteolipid protein (myelin) 1): Plp1<jp-rsh>/Plp1<jp-rsh> PMID:1694232; Plp1<jp-rsh>/Y PMID:12645075; Plp1<tm1Kan>/Y PMID:9616125; 10 more
- Mgat5b (mannoside acetylglucosaminyltransferase 5, isoenzyme B): Mgat5b<tm1Nta>/Mgat5b<tm1Nta> PMID:23761899
- Fgd4 (FYVE, RhoGEF and PH domain containing 4): Fgd4<tm1.1Ics>/Fgd4<tm1.1Ics> PMID:23171661
- Ifnb1 (interferon beta 1, fibroblast): Ifnb1<tm1Tl>/Ifnb1<tm1Tl> PMID:12707359
- Tpp1 (tripeptidyl peptidase I): Tpp1<tm1Plob>/Tpp1<tm1Plob> PMID:15483130
- Fa2h (fatty acid 2-hydroxylase): Fa2h<tm1.1Hama>/Fa2h<tm1.1Hama> PMID:21491498
- Cd4 (CD4 antigen): Cd4<tm1Mak>/Cd4<tm1Mak> PMID:9696828
- H2-D1 (histocompatibility 2, D region locus 1): H2-D1<bm14>/H2-D1<bm14> PMID:15728484
- Aspa (aspartoacylase): Aspa<nur7>/Aspa<nur7> PMID:26511242
- Gars1 (glycyl-tRNA synthetase 1): Gars1<Nmf249>/Gars1<+> PMID:22144914
- Mpz (myelin protein zero): Mpz<tm1Msch>/Mpz<+> PMID:18326085; Mpz<ttrr>/Mpz<ttrr>
- Dhtkd1 (dehydrogenase E1 and transketolase domain containing 1): Dhtkd1<tm1Zgwg>/Dhtkd1<tm1Zgwg> PMID:29661920
- Atp8a2 (ATPase, aminophospholipid transporter-like, class I, type 8A, member 2): Atp8a2<wl>/Atp8a2<wl>; Atp8a2<wl>/Atp8a2<+>; Atp8a2<wl-3J>/Atp8a2<wl-3J>
- Prf1 (perforin 1 (pore forming protein)): Prf1<tm1Sdz>/Prf1<tm1Sdz> PMID:9736651
- Lgi4 (leucine-rich repeat LGI family, member 4): Lgi4<clp>/Lgi4<clp> PMID:20220021; Lgi4<tm1Sjm>/Lgi4<tm1Sjm> PMID:21068328
- Csf1r (colony stimulating factor 1 receptor): Csf1r<tm1Ers>/Csf1r<+> PMID:25497733
- Npc1 (NPC intracellular cholesterol transporter 1): Npc1<m1N>/Npc1<m1N> PMID:22048958; Npc1<m1N>/Npc1<m1N> PMID:21303697; Npc1<m1N>/Npc1<m1N> PMID:22869680
- Gnptab (N-acetylglucosamine-1-phosphate transferase, alpha and beta subunits): Gnptab<nym>/Gnptab<nym> PMID:25107912
- Gjb1 (gap junction protein, beta 1): Gjb1<tm1Kwi>/Gjb1<tm1Kwi> PMID:9700485; Gjb1<tm1Kwi>/Y PMID:9700485; Gjb1<tm1Kwi>/Gjb1<tm1Kwi> PMID:9169515; 2 more
- C3ar1 (complement component 3a receptor 1): C3ar1<tm1Raw>/C3ar1<tm1Raw> PMID:15383607
- Slc17a5 (solute carrier family 17 (anion/sugar transporter), member 5): Slc17a5<tm1Lex>/Slc17a5<tm1Lex> PMID:20007460
- Sox10 (SRY (sex determining region Y)-box 10): Sox10<gt>/Sox10<gt> PMID:3855546
- Coq9 (coenzyme Q9): Coq9<tm1.1Lcl>/Coq9<tm1.1Lcl> PMID:23255162
- Psap (prosaposin): Psap<tm2Suz>/Psap<tm2Suz> PMID:11371512; Psap<tm1Suz>/Psap<tm1Suz> PMID:8776585; Psap<tm3.1Ggb>/Psap<tm3.1Ggb> PMID:20015957
- Acbd5 (acyl-Coenzyme A binding domain containing 5): Acbd5<tm1a(EUCOMM)Wtsi>/Acbd5<tm1a(EUCOMM)Wtsi> PMID:33244184
- Cd86 (CD86 antigen): Cd86<tm1Shr>/Cd86<tm1Shr> PMID:11535635
- Fasl (Fas ligand): Fasl<gld>/Fasl<gld> PMID:9736651
- Cisd2 (CDGSH iron sulfur domain 2): Cisd2<tm1Tfts>/Cisd2<tm1Tfts> PMID:19451219
- Cd300lf (CD300 molecule like family member F): Cd300lf<tm1Gne>/Cd300lf<tm1Gne> PMID:20038601
- Tenm4 (teneurin transmembrane protein 4): Tenm4<Tg(Col2a1-Hspg2)2Yoya>/Tenm4<Tg(Col2a1-Hspg2)2Yoya> PMID:22915103
- Reep1 (receptor accessory protein 1): Reep1<Gt(OST398247)Tigm>/Reep1<Gt(OST398247)Tigm> PMID:27638887
- Scyl1 (SCY1-like 1 (S. cerevisiae)): Scyl1<tm1.1Spel>/Scyl1<tm1.1Spel> PMID:23175812
- Pmp22 (peripheral myelin protein 22): Pmp22<tm1Lnot>/Pmp22<tm1Lnot> PMID:16436605; Pmp22<Tr>/Pmp22<+> PMID:3388045; Pmp22<Tr>/Pmp22<Tr> PMID:3388045; 6 more
- Litaf (LPS-induced TN factor): Litaf<tm1.1Ics>/Litaf<tm1.1Ics> PMID:22729949
- Vps54 (VPS54 GARP complex subunit): Vps54<wr>/Vps54<wr> PMID:1117319
- Bace1 (beta-site APP cleaving enzyme 1): Bace1<tm1Psa>/Bace1<tm1Psa> PMID:23792428
- Cfap276 (cilia and flagella associated protein 276): Cfap276<em1Fuxi>/Cfap276<em1Fuxi> PMID:31199454; Cfap276<em1Fuxi>/Cfap276<+> PMID:31199454; Cfap276<em2.1Fuxi>/Cfap276<+> PMID:32592472; 1 more
- Cd59a (CD59a antigen): Cd59a<tm1Bpm>/Cd59a<tm1Bpm> PMID:14631387
- Ugt8a (UDP galactosyltransferase 8A): Ugt8a<tm1Wst>/Ugt8a<tm1Wst> PMID:8917582
- Qki (quaking, KH domain containing RNA binding): Qki<qk-shk>/Qki<qk-shk> PMID:20506478
- Pitpna (phosphatidylinositol transfer protein, alpha): Pitpna<tm1Vab>/Pitpna<tm1Vab> PMID:12788952; Pitpna<Gt(OST1152)Lex>/Pitpna<Gt(OST1152)Lex> PMID:12788952
- Mbp (myelin basic protein): Mbp<shi-mld+>/Mbp<shi-mld+> PMID:1371758
- Opa1 (OPA1, mitochondrial dynamin like GTPase): Opa1<tm1.1Geno>/Opa1<+> PMID:23250881
- tbyl: tbyl/tbyl
- nmf161: nmf161/nmf161
- Cd19 (CD19 antigen): Cd19<tm1Tft>/Cd19<tm1Tft> PMID:16507897
- Hspg2 (perlecan (heparan sulfate proteoglycan 2)): Hspg2<tm1Soni>/Hspg2<tm1Soni> PMID:22449950
- Canx (calnexin): Canx<Gt(KST286)Byg>/Canx<Gt(KST286)Byg> PMID:20400506
- Eif2b5 (eukaryotic translation initiation factor 2B, subunit 5 epsilon): Eif2b5<tm1Itl>/Eif2b5<tm1Itl> PMID:20826436; Eif2b5<tm1.1Sidr>/Eif2b5<tm1.1Sidr> PMID:30624206
- Cd8a (CD8 subunit alpha): Cd8a<tm1Mak>/Cd8a<tm1Mak> PMID:9696828
- Lpin1 (lipin 1): Lpin1<20884>/Lpin1<20884> PMID:19793967
- Sh3tc2 (SH3 domain and tetratricopeptide repeats 2): Sh3tc2<m1J>/Sh3tc2<m1J> PMID:28355569
- Kif14 (kinesin family member 14): Kif14<tm1Tskk>/Kif14<tm1Tskk> PMID:23308235; Kif14<lag>/Kif14<lag> PMID:23308235
- Cxcl10 (C-X-C motif chemokine ligand 10): Cxcl10<tm1Adl>/Cxcl10<tm1Adl> PMID:11907072
- Pex7 (peroxisomal biogenesis factor 7): Pex7<tm1Nbra>/Pex7<tm1Nbra> PMID:20060764
- Lamc1 (laminin, gamma 1): Lamc1<tm1Strl>/Lamc1<tm1.2Strl> PMID:22767514
- Edaradd (EDAR associated via death domain): Edaradd<cr>/Edaradd<cr> PMID:133823; Edaradd<cr>/Edaradd<cr> PMID:896803
- Dpmy: Dpmy/Dpmy<+>
- Fig4 (FIG4 phosphoinositide 5-phosphatase): Fig4<plt1>/Fig4<plt1> PMID:22581779
- Cx3cr1 (C-X3-C motif chemokine receptor 1): Cx3cr1<tm1Litt>/Cx3cr1<tm1Litt> PMID:16675847
- Tert (telomerase reverse transcriptase): Tert<tm2.1Rdp>/Tert<tm2.1Rdp> PMID:21113150
- Ptpre (protein tyrosine phosphatase receptor type E): Ptpre<tm1Ael>/Ptpre<tm1Ael> PMID:10921884
- Fas (Fas cell surface death receptor): Fas<lpr>/Fas<lpr> PMID:9736651
- Ndrg1 (N-myc downstream regulated gene 1): Ndrg1<tm1Myta>/Ndrg1<tm1Myta> PMID:15082788; Ndrg1<str>/Ndrg1<str> PMID:21303696; Ndrg1<em1Lxli>/Ndrg1<em1Lxli> PMID:35708320
- Ermn (ermin, ERM-like protein): Ermn<tm1Bcgen>/Ermn<tm1Bcgen> PMID:32530539
- Lama2 (laminin, alpha 2): Lama2<dy-7J>/Lama2<dy-7J>; Lama2<dy>/Lama2<dy> PMID:4120487
- Myd88 (myeloid differentiation primary response gene 88): Myd88<tm1.1Defr>/Myd88<tm1.1Defr> PMID:26136579
- Eef1a2 (eukaryotic translation elongation factor 1 alpha 2): Eef1a2<wst>/Eef1a2<wst> PMID:7078649
- Slc33a1 (solute carrier family 33 (acetyl-CoA transporter), member 1): Slc33a1<tm1.1Lpu>/Slc33a1<+> PMID:24828632
- Galc (galactosylceramidase): Galc<tm1Wngr>/Galc<tm1Wngr> PMID:11461188; Galc<twi>/Galc<twi> PMID:12270695; Galc<twi-5J>/Galc<twi-5J> PMID:23620143; 1 more
- Cp (ceruloplasmin): Cp<tm1Samd>/Cp<tm1Samd> PMID:19036966
- Gjc3 (gap junction protein, gamma 3): Gjc3<tm1Paul>/Gjc3<tm1Paul> PMID:16481432
- Mag (myelin-associated glycoprotein): Mag<tm1Mtg>/Mag<tm1Mtg> PMID:7539694
